microRNA set: GO0060923 cardiac muscle cell fate commitment
Species: Rattus norvegicus
Database: miEAA, miRWalk GO mature

microRNAs (7):
- rno-miR-290
- rno-miR-382-5p
- rno-miR-130a-3p
- rno-miR-30c-5p
- rno-miR-30e-5p
- rno-miR-30a-5p
- rno-miR-30b-5p
